Highvaf
Homo sapiens, Enrichr library Enrichr Users Contributed Lists 2020

Set type: gene lists contributed by users
Resource: https://maayanlab.cloud/Enrichr

Genes (13):
- ADNP2 (ADNP homeobox 2)
- BMPR1A (bone morphogenetic protein receptor type 1A)
- BRAF (B-Raf proto-oncogene, serine/threonine kinase)
- CD302 (CD302 molecule)
- CORO1C (coronin 1C)
- DUSP6 (dual specificity phosphatase 6)
- KRT4 (keratin 4)
- NFATC3 (nuclear factor of activated T cells 3)
- NOL4 (nucleolar protein 4)
- NUFIP2 (nuclear FMR1 interacting protein 2)
- PCSK5 (proprotein convertase subtilisin/kexin type 5)
- SH3PXD2A (SH3 and PX domains 2A)
- ZER1 (zyg-11 related cell cycle regulator)
